TEF
Homo sapiens, Harmonizome dataset Pathway Commons Protein-Protein Interactions

thyrotrophic embryonic factor. This gene encodes a member of the PAR (proline and acidic amino acid-rich) subfamily of basic region/leucine zipper (bZIP) transcription factors. It is expressed in a broad range of cells and tissues in adult animals, however, during embryonic development, TEF expression appears to be restricted to the developing anterior pituitary gland, coincident with the appearance of thyroid-stimulating hormone, beta (TSHB). Indeed, TEF can bind to, and transactivate the TSHB promoter. It shows homology (in the functional domains) with other members of the PAR-bZIP subfamily of transcription factors, which include albumin D box-binding protein (DBP), human hepatic leukemia factor (HLF) and chicken vitellogenin gene-binding protein (VBP); VBP is considered the chicken homologue of TEF. Different members of the subfamily can readily form heterodimers, and share DNA-binding, and transcriptional regulatory properties. Alternatively spliced transcript variants encoding different isoforms have been found for this gene. [provided by RefSeq, Jan 2012] (NCBI Entrez Gene Database, 7008)

Link: http://www.ncbi.nlm.nih.gov/gene/7008
Set type: interacting protein
Association: protein-protein associations from low-throughput or high-throughput protein-protein interaction data
Measurement: association by data aggregation

Genes (10):
- BATF (basic leucine zipper ATF-like transcription factor)
- BATF3 (basic leucine zipper ATF-like transcription factor 3)
- CEBPG (CCAAT enhancer binding protein gamma)
- DBP (D-box binding PAR bZIP transcription factor)
- DDIT3 (DNA damage inducible transcript 3)
- FOSL2 (FOS like 2, AP-1 transcription factor subunit)
- HLF (HLF transcription factor, PAR bZIP family member)
- HNF1A (HNF1 homeobox A)
- HNF4A (hepatocyte nuclear factor 4 alpha)
- MAX (MYC associated transcriptional regulator X)
